synaptic vesicle proton loading
Homo sapiens, Harmonizome dataset SynGO Synaptic Gene Annotations

Set type: biological term
Association: gene-biological terms associations from curated gene annotations
Measurement: association by literature curation

Genes (18):
- ATP6V1H (ATPase H+ transporting V1 subunit H)
- ATP6V1C1 (ATPase H+ transporting V1 subunit C1)
- CLCN3 (Cl-/H+ antiporter 3)
- ATP6V1G2 (ATPase H+ transporting V1 subunit G2)
- ATP6V1B2 (ATPase H+ transporting V1 subunit B2)
- ATP6V1F (ATPase H+ transporting V1 subunit F)
- ATP6V1G1 (ATPase H+ transporting V1 subunit G1)
- ATP6V0A1 (ATPase H+ transporting V0 subunit a1)
- ATP6V1A (ATPase H+ transporting V1 subunit A)
- ATP6V0A4 (ATPase H+ transporting V0 subunit a4)
- ATP6V1D (ATPase H+ transporting V1 subunit D)
- ATP6V0D1 (ATPase H+ transporting V0 subunit d1)
- ATP6V0E2 (ATPase H+ transporting V0 subunit e2)
- ATP6AP1 (ATPase H+ transporting accessory protein 1)
- ATP6AP2 (ATPase H+ transporting accessory protein 2)
- ATP6V1E1 (ATPase H+ transporting V1 subunit E1)
- ATP6V0C (ATPase H+ transporting V0 subunit c)
- ATP6V1B1 (ATPase H+ transporting V1 subunit B1)
